Disease: Combined immunodeficiency due to GINS1 deficiency
Species: Homo sapiens
Database: Orphanet rare diseases and associated genes
Description: A rare syndrome with combined immunodeficiency characterized by intrauterine and postnatal growth retardation, chronic neutropenia, and natural killer (NK) cell deficiency due a defect in DNA replication leading to blockade of immune cell differentiation in the bone marrow, particularly affecting NK cells. Other clinical features include recurrent viral and bacterial infections and eczema, as well as mild facial dysmorphism.
Identifier: ORPHA:505227
Parent terms: is a DNA repair defect other than combined T-cell and B-cell immunodeficiencies

Associated genes (1):
- GINS1 (GINS complex subunit 1): disease-causing germline mutation(s) (loss of function), PMID:28414293
